TMEM165-CDG
Homo sapiens, Orphanet rare diseases and associated genes

TMEM165-CDG is a form of congenital disorders of N-linked glycosylation characterized by a psychomotor delay-dysmorphism (pectus carinatum, dorsolumbar kyphosis and severe sinistroconvex scoliosis, short distal phalanges, genua vara, pedes planovalgi syndrome) with postnatal growth deficiency and major spondylo-, epi-, and metaphyseal skeletal involvement. Additional features include facial dysmorphism (midface hypoplasia, internal strabism of the right eye, low-set ears, moderately high arched palate, small teeth), nephrotic syndrome, cardiac defects, and feeding problems. The disease is caused by mutations in the gene TMEM165 (4q12).

Identifier: ORPHA:314667
Parent terms: is a Congenital disorder of glycosylation-related bone disorder; is a Primary bone dysplasia with decreased bone density; is a Disorder of protein N-glycosylation; is a Congenital disorder of glycosylation with neurological involvement; is a Congenital disorder of glycosylation with hepatic involvement

Associated genes (1):
- TMEM165 (transmembrane protein 165): disease-causing germline mutation(s), PMID:22683087
